iModulon: early-biofilm iModulon
Species: Bacillus subtilis 168
Database: iModulonDB, dataset modulome
Category: Lifestyles
Method: independent component analysis of an RNA expression compendium
Expression variance explained: 0.55%

Member genes:
- yczL (BSU_03359): unknown
- pel (BSU_07560): pectate lyase C [Carbohydrate transport and metabolism]
- catD (BSU_08230): unknown [Function unknown]
- catE (BSU_08240): catechol 2,3-dioxygenase [Function unknown]
- aprE (BSU_10300): extracellular alkaline serine protease (subtilisin E) [Post-translational modification, protein turnover, and chaperones]
- yitM (BSU_11040): unknown [Function unknown]
- yitO (BSU_11055): unknown [Function unknown]
- yitP (BSU_11070): unknown [Function unknown]
- yjiA (BSU_12200): unknown
- ispA (BSU_13190): intracellular serine protease [Post-translational modification, protein turnover, and chaperones]
- ylaE (BSU_14750): unknown [Function unknown]
- pksG (BSU_17150): hydroxymethylglutaryl CoA synthase [Lipid transport and metabolism]
- pksH (BSU_17160): unknown
- pksJ (BSU_17180): polyketide synthase [Lipid transport and metabolism]
- pksL (BSU_17190): polyketide synthase of type I [Secondary metabolite biosynthesis, transport, and catabolism]
- pksM (BSU_17200): polyketide synthase
- pksR (BSU_17220): polyketide synthase
- bglC (BSU_18130): endo-1,4-beta-glucanase) [Carbohydrate transport and metabolism]
- ggt (BSU_18410): gamma-glutamyltransferase [Amino acid transport and metabolism]
- yoaJ (BSU_18630): expansin [Carbohydrate transport and metabolism]
- phy (BSU_19800): 3-phytase [Lipid transport and metabolism]
- ypfB (BSU_22900): unknown [Function unknown]
- yqxJ (BSU_25880): unknown
- yqxI (BSU_25890): unknown
- yraJ (BSU_26920): unknown [Signal transduction]
- yraI (BSU_26930): unknown
- ytvB (BSU_30330): unknown [Function unknown]
- bslA (BSU_31080): biofilm surface layer, inhibitor of [[protein|B29CAD04FB89ACC482EFCD29D50EDDA19145CAA2]] autophosphorylation [Function unknown]
- capE (BSU_35870): unknown [Function unknown]
- capA (BSU_35880): unknown [Cell wall/membrane/envelope biogenesis]
- capC (BSU_35890): unknown [Function unknown]
- capB (BSU_35900): poly-gamma-glutamate synthetase [Cell wall/membrane/envelope biogenesis]
- ywmD (BSU_36730): unknown [Function unknown]
- ywmC (BSU_36740): unknown [Function unknown]
- ywaD (BSU_38470): double-zinc aminopeptidase [Function unknown]
